Organism: Homo sapiens
Source: Comparative Toxicogenomics Database

Marker or mechanism genes (9):
- C3 (complement C3): PMID 31182691
- FAS (Fas cell surface death receptor): PMID 33632240, 38555047
- FCGR3B (Fc gamma receptor IIIb): PMID 16482158
- IFNG (interferon gamma): PMID 31182691
- JAK1 (Janus kinase 1): PMID 31182691
- MMP2 (matrix metallopeptidase 2): PMID 22479529
- MMP9 (matrix metallopeptidase 9): PMID 22479529
- SERPING1 (serpin family G member 1): PMID 4014294
- STAT1 (signal transducer and activator of transcription 1): PMID 31182691

Disease: Lupus Nephritis
Identifier: MESH:D008181
